Organism: Homo sapiens
Source: miEAA, miRPathDB GO Molecular function mature

microRNAs (20):
- hsa-miR-135a-5p
- hsa-miR-206
- hsa-miR-200b-5p
- hsa-miR-29b-3p
- hsa-miR-518c-3p
- hsa-miR-6814-3p
- hsa-miR-1278
- hsa-miR-140-5p
- hsa-miR-125b-5p
- hsa-miR-218-5p
- hsa-miR-6872-5p
- hsa-miR-892b
- hsa-miR-6716-3p
- hsa-miR-605-5p
- hsa-miR-374a-5p
- hsa-miR-6754-3p
- hsa-miR-125a-5p
- hsa-miR-18a-5p
- hsa-miR-200a-5p
- hsa-miR-488-5p

microRNA set: zinc ion binding
